# MOLM13

Organism: Homo sapiens
Source: Harmonizome dataset CCLE Cell Line Gene Mutation Profiles
Set type: cell line
Association: gene-cell line associations by mutation of gene in cell line
Measurement: gene mutation by hybrid capture sequencing

Human acute myeloid leukemia cell line; established from the peripheral blood of a 20-year-old man with acute myeloid leukemia AML FAB M5a at relapse in 1995 after initial myelodysplastic syndromes. (BRENDA Tissue and Enzyme Source Ontology, BTO_0004175)

Genes (82):
- AAK1 (AP2 associated kinase 1)
- ACOXL (acyl-CoA oxidase like)
- ADAM28 (ADAM metallopeptidase domain 28)
- ADAMTSL3 (ADAMTS like 3)
- ADCK2 (aarF domain containing kinase 2)
- AFF3 (ALF transcription elongation factor 3)
- AIFM1 (apoptosis inducing factor mitochondria associated 1)
- AKAP12 (A-kinase anchoring protein 12)
- AKAP9 (A-kinase anchoring protein 9)
- ALPK3 (alpha kinase 3)
- AURKC (aurora kinase C)
- BIRC6 (baculoviral IAP repeat containing 6)
- BRCA2 (BRCA2 DNA repair associated)
- CACNB2 (calcium voltage-gated channel auxiliary subunit beta 2)
- CBL (Cbl proto-oncogene)
- CD40 (CD40 molecule)
- CEP43 (centrosomal protein 43)
- CLTCL1 (clathrin heavy chain like 1)
- CREB3L2 (cAMP responsive element binding protein 3 like 2)
- DACH1 (dachshund family transcription factor 1)
- EGF (epidermal growth factor)
- EPHA6 (EPH receptor A6)
- EPHA7 (EPH receptor A7)
- ESR2 (estrogen receptor 2)
- ETV1 (ETS variant transcription factor 1)
- FBXO43 (F-box protein 43)
- FGFR3 (fibroblast growth factor receptor 3)
- FLI1 (Fli-1 proto-oncogene, ETS transcription factor)
- FMN2 (formin 2)
- FN1 (fibronectin 1)
- FSCB (fibrous sheath CABYR binding protein)
- GRIA3 (glutamate ionotropic receptor AMPA type subunit 3)
- GRIK1 (glutamate ionotropic receptor kainate type subunit 1)
- GUCY2C (guanylate cyclase 2C)
- HDAC2 (histone deacetylase 2)
- HERC2 (HECT and RLD domain containing E3 ubiquitin protein ligase 2)
- HSP90B1 (heat shock protein 90 beta family member 1)
- ILK (integrin linked kinase)
- INPP5D (inositol polyphosphate-5-phosphatase D)
- ITPR2 (inositol 1,4,5-trisphosphate receptor type 2)
- KMT2A (lysine methyltransferase 2A)
- LATS2 (large tumor suppressor kinase 2)
- LMTK2 (lemur tail kinase 2)
- MAML2 (mastermind like transcriptional coactivator 2)
- MAML3 (mastermind like transcriptional coactivator 3)
- MAP3K1 (mitogen-activated protein kinase kinase kinase 1)
- MAP3K14 (mitogen-activated protein kinase kinase kinase 14)
- MECOM (MDS1 and EVI1 complex locus)
- MMP20 (matrix metallopeptidase 20)
- MSH2 (mutS homolog 2)
- MSH3 (mutS homolog 3)
- MST1R (macrophage stimulating 1 receptor)
- MTOR (mechanistic target of rapamycin kinase)
- MYLK (myosin light chain kinase)
- NCAM1 (neural cell adhesion molecule 1)
- NCOA3 (nuclear receptor coactivator 3)
- NEK3 (NIMA related kinase 3)
- NEK5 (NIMA related kinase 5)
- NLRP1 (NLR family pyrin domain containing 1)
- NOTCH4 (notch receptor 4)
- NPR1 (natriuretic peptide receptor 1)
- NR1H2 (nuclear receptor subfamily 1 group H member 2)
- NUP98 (nucleoporin 98 and 96 precursor)
- OBSCN (obscurin, cytoskeletal calmodulin and titin-interacting RhoGEF)
- PAX3 (paired box 3)
- PDE4DIP (phosphodiesterase 4D interacting protein)
- PIK3C2G (phosphatidylinositol-4-phosphate 3-kinase catalytic subunit type 2 gamma)
- PLCG1 (phospholipase C gamma 1)
- PML (PML nuclear body scaffold)
- PRKDC (protein kinase, DNA-activated, catalytic subunit)
- PRKG1 (protein kinase cGMP-dependent 1)
- SBDS (SBDS ribosome maturation factor)
- TEC (tec protein tyrosine kinase)
- TGFB2 (transforming growth factor beta 2)
- TGS1 (trimethylguanosine synthase 1)
- TNFRSF13B (TNF receptor superfamily member 13B)
- TRPM6 (transient receptor potential cation channel subfamily M member 6)
- TTN (titin)
- UNC13C (unc-13 homolog C)
- VEGFC (vascular endothelial growth factor C)
- WNK2 (WNK lysine deficient protein kinase 2)
- ZNF608 (zinc finger protein 608)
